Organism: Macaca mulatta
Source: Gene Ontology annotations
Aspect: molecular function
Evidence codes: IBA biological aspect of ancestor; IEA electronic annotation

Genes annotated directly (5):
- CDK14: enables, IBA; IEA
- CDK15: enables, IBA
- INCA1: enables, IBA; IEA
- KLHDC9 (kelch domain containing 9): enables, IBA; IEA
- UBE3D (ubiquitin protein ligase E3D): enables, IEA; IBA

Genes annotated directly: enables, IEA (21):
INSM1 HDAC3 USP2 XRCC6 CUL3 POLN RACK1 MDFIC PTCH1 CRABP2 CDK4 GPS2 CDK1 CDKN1B CDK13 CDKN1A CDK6 CDK5RAP3 FBXO31 CDK12 FBXW7

GO term: cyclin binding
Binding to cyclins, proteins whose levels in a cell varies markedly during the cell cycle, rising steadily until mitosis, then falling abruptly to zero. As cyclins reach a threshold level, they are thought to drive cells into G2 phase and thus to mitosis.
Identifier: GO:0030332
Parent terms: is a protein binding
